# negative regulation of Golgi to plasma membrane protein transport

Organism: Mus musculus
Source: Gene Ontology annotations
Aspect: biological process
Evidence codes: IBA biological aspect of ancestor; IDA direct assay; IEA electronic annotation; IMP mutant phenotype; ISO sequence orthology; ISS sequence or structural similarity

Any process that stops, prevents, or reduces the frequency, rate or extent of the transport of proteins from the Golgi to the plasma membrane.

Genes annotated directly (6):
- Aldh7a1 (aldehyde dehydrogenase family 7, member A1): involved in, ISS; ISO
- Csk (c-src tyrosine kinase): involved in, IEA; ISO
- Ddi2 (DNA-damage inducible protein 2): acts upstream of or within, ISO
- Lypla1 (lysophospholipase 1): acts upstream of or within, IMP PMID:22399288 | involved in, IBA
- Lyplal1 (lysophospholipase-like 1): acts upstream of or within, IMP PMID:22399288 | involved in, IBA
- Pkdcc (protein kinase domain containing, cytoplasmic): involved in, IDA PMID:19465597

Identifier: GO:0042997
Synonyms: down regulation of Golgi to plasma membrane protein transport; down-regulation of Golgi to plasma membrane protein transport; downregulation of Golgi to plasma membrane protein transport
Parent terms: is a regulation of Golgi to plasma membrane protein transport; is a negative regulation of protein transport; is a negative regulation of protein localization to plasma membrane
Regulates: negatively regulates Golgi to plasma membrane protein transport
